Set: Malignant Histiocytosis
Species: Homo sapiens
Database: Harmonizome dataset DisGeNET Gene-Disease Associations
Link: https://www.disgenet.org/browser/0/1/0/C0019623
Set type: disease
Association: gene-disease associations curated from genetic association studies
Measurement: genetic association by data aggregation from genome-wide association and other genetic association studies

Genes (18):
ABCB1, ALK, BRAF, CD14, CLEC10A, HLA-A, IL4, IL6, ISCU, KRAS, MYCN, NCAM1, NPM1, PDGFB, PLAT, SPN, TBC1D9, TNFRSF8
